hyphal tip
Aspergillus nidulans FGSC A4, Gene Ontology annotations

The end, or tip, of a fungal hypha, where polarized growth occurs during hyphal elongation.

Identifier: GO:0001411
Parent terms: is a site of polarized growth; is a cell tip
Child terms with annotated genes: spitzenkorper (5); hyphal tip polarisome (1)
Aspect: cellular component
Evidence codes: IDA direct assay; IEA electronic annotation; IMP mutant phenotype; IPI physical interaction

Genes annotated directly (23):
- acnA: located in, IMP PMID:18331474
- ANIA_00462 (GTP-Rho binding exocyst subunit SEC3): located in, IDA PMID:18216285
- ANIA_01953 (actin-related protein ArpA): located in, IDA PMID:10837229
- ANIA_02269 (protein steC): located in, IDA PMID:22829779
- ANIA_05529 (serine/threonine protein kinase CBK1): located in, IDA PMID:16506053; IDA PMID:18832040
- ANIA_05686 (tropomyosin tpmA): located in, IDA PMID:15155805
- ANIA_07077 (uncharacterized protein): located in, IDA PMID:19443549
- ANIA_07252 (adaptor protein STE50): located in, IDA PMID:22829779
- ANIA_08769 (SNAP receptor SNC2): located in, IDA PMID:18216285; IDA PMID:21226815
- camA: located in, IDA PMID:16983484; IDA PMID:20034586
- cdc42 (Rho family GTPase cdc42): located in, IDA PMID:18005099
- chsB (chitin synthase class II): located in, IDA PMID:19411617; IDA PMID:25955346
- chsC: located in, IDA PMID:15947204 | part of, IDA PMID:15947204
- csmA: located in, IDA PMID:16468983
- csmB (protein csmB): located in, IDA PMID:16468983; IDA PMID:19420702
- flbB (protein flbB): located in, IDA PMID:17993569; IDA PMID:19007409; IDA PMID:19656299; IPI with AspGD:ASPL0000058076 PMID:19007409
- flbE (protein flbE): located in, IDA PMID:19007409; IPI with AspGD:ASPL0000064455 PMID:19007409
- mpkB (mitogen-activated serine/threonine-protein kinase mpkB): located in, IDA PMID:22829779
- myoA: located in, IDA PMID:10658211; IDA PMID:7860631; IEA
- nudA (dynein heavy chain): located in, IDA PMID:11972777; IDA PMID:7568239
- nudI (protein nudI): located in, IDA PMID:11972777
- sac6 (fimbrin): located in, IMP PMID:18331474
- ste7 (protein ste7): located in, IDA PMID:22829779

Further genes annotated to more specific terms (6):
ANIA_04281, ANIA_06112, ANIA_07030, ANIA_08862, teaA, teaR
